WAY-208466
Homo sapiens, Probes & Drugs

Targets (4):
- HTR2C (5-hydroxytryptamine receptor 2C): cellular pActivity 6.19
- HTR2A (5-hydroxytryptamine receptor 2A): cellular pActivity 6.46
- HTR6 (5-hydroxytryptamine receptor 6): agonist; biochemical pActivity 8.32; cellular pActivity 8.31
- HTR7 (5-hydroxytryptamine receptor 7): cellular pActivity 5.32
